SUM225CWN
Homo sapiens, Harmonizome dataset Heiser et al., PNAS, 2011 Cell Line Gene Expression Profiles

Set type: cell line
Association: gene-cell line associations by differential expression of gene across cell lines
Measurement: gene expression by microarray

High expression (1517):
DCD, RBCK1, DNAJC10, HDAC10, CLIC2, C1QTNF12, SCGB2A1, ALG12, CRELD2, NLRP11, SEC16B, VPS50, FBXL17, BET1, TDRD9, SLC30A8, SLC26A7, SLC33A1, FAM3D, MTNR1A, TRABD, STMN2, TUBGCP6, S100G, CLGN,
LGALS4, ERN2, RNF185, HERPUD1, TCAP, ACP3, HTR3A, GRIA4, EFCAB6, SDF4, RNF39, IFI27, COQ9, ZBED4, RGS6, ATP10B, CHD5, CASD1, ITFG1, GTPBP2, PON1, WDR5B, SIAH1, ARFGAP3, PAX7,
HSF4, PON3, BBS2, TRADD, GATAD1, MTMR3, RAB4B, GPBP1L1, NOD2, MOV10L1, CLEC7A, EBAG9, POLR2C, PJA2, ERLIN2, SEL1L, GCLC, ASB4, DDX17, FBXL8, ACO2, SEM1, KLHL31, DEFB117, FZD1,
FBXO25, CTNNBIP1, ATXN1, SLC4A11, ERGIC2, CANX, HM13, PHKB, EPHX1, SNTB1, VASP, TNFSF11, CCNP, UNC5B, ABCB6, KRIT1, NKD1, STARD3, AMN1, MIA2, ANKIB1, PANX2, KLK5, DNAJA2, GOSR2,
CNGB1, PTPN12, CLCN3, HOXA6, DDOST, PEX1, TM6SF1, ZFPL1, LZTFL1, DMRTC2, PCLO, RSPRY1, IFI44, PACSIN2, SSR1, DNAJB9, SLC35B1, PIP5K1B, RASGEF1B, CYLD, DNAJC3, MUCL1, SH3BGR, AHR, IFIT1,
PDIA5, TTLL1, PLLP, GRB7, LPO, CTBS, ALDH3A2, MUC15, WSB1, OAZ1, CCDC17, SETD6, GPT2, ANKZF1, PCK2, CYP1A1, ADGRG1, NAALADL2, ARRDC3, SAMD9L, GMPPA, TMEM37, CNOT1, HRK, IFI44L,
FKBP2, ZNF184, GIMAP2, SLCO1A2, RBP1, STAT1, FGF21, CLEC1A, PALMD, SNX13, ATP13A2, KATNB1, GDF2, OPLAH, IFI6, DMGDH, CYP39A1, ACADL, CR2, SLC5A11, COL21A1, UNC5CL, NOSTRIN, ALDH3A1, AKAP9,
FGD5, ALOX15B, HLCS, ATP7A, DEUP1, ZFAND3, PLAC1, BBC3, CUZD1, RBL2, NUDT21, KLRF1, FRMPD1, ERN1, DNAL4, IFIH1, TRAPPC6A, SGCG, OAS2, SCGB2A2, NLRC5, EPB41L3, DNAJC4, SIL1, CX3CL1,
SEC61A1, SP110, IRF7, GTF2IRD2B, RNF19A, SLC9D1, CNGB3, HERC6, ZNF616, DTWD2, SPOP, VEGFA, SPAM1, SMTN, DOK4, PPM1E, DEFB118, DDIT3, TAX1BP1, CHD9, IYD, NEUROD1, OGDH, CHRNB4, ARL4A,
FUT3, PAGE4, PRKACB, SLC6A9, SYF2, NR1H2, TMEM86A, CPD, KRT86, DTX1, WNT9B, ACVR1, DPYS, CFAP263, NFIA, PCDH20, CLDN8, COG3, NOL3, DNHD1, OR1B1, PCP2, TMEM59, TSC22D1, INSIG2,
TBC1D22B, ZMAT2, APOL6, SDC4P, NEK11, EIF4ENIF1, GTF2IRD2, TMEM125, CYP51A1, STAT2, HACD2, FBXO36, RAB11FIP1, ID4, SETD7, TRIB1, PIGT, DNAJB2, ME1, IFIT5, AMFR, EML2, TM9SF1, COPB2, CDKN2B,
LIPH, TMEM9, TERF2, OAS1, ATP13A5, NXPH4, BEST1, SPATA3, EIF3D, MAGEA11, GTPBP1, GUCA1B, CLEC2B, FUT6, PLAAT1, ANKS1B, COQ8B, OR1A1, SP100, TM9SF2, BTN3A1, GOLGA5, APP, TRPV6, BAZ2B,
PARP9, SLC15A3, GLYATL2, HIVEP1, ALPK1, WDSUB1, GFPT1, ZFAND1, CCPG1, OR10S1, SOS2, DUSP6, SGSM3, ITM2B, DUSP22, ZNF319, STX19, CHAC1, PPP2CA, RHBDD3, ACY3, SLC34A1, SSTR4, TMEM39A, PARP10,
TMEM80, FGF1, SCGB1D4, IFT20, EIF4EBP3, SCGB1D2, PLA2G6, SLC15A2, PAX6, NXF5, PDE1A, PLA2G7, BIN2, SCGB1D1, NMD3, TACR3, WNT2, HOXD10, KLK7, NXF2, GAS7, HOXD11, RHBDD1, GALC, TRIM5,
DYNC1LI2, COLEC10, CACNG2, MYO1H, MARS1, LRRC8D, PLPBP, TMEM87B, CBLN1, TCP11L2, WBP2NL, PDK4, PDE1B, ASNS, PON2, CHRNA4, TBC1D22A, LIMK2, MORC2, VPS13D, HLA-B, LIMCH1, RAP1GAP, ZFP36, ELF1,
MBNL2, CDYL, LMAN2, SESN2, TRIM22, CMTM4, TSPOAP1, OR4D5, CALCOCO1, CPE, GRAMD2B, LAMP3, CLSTN1, ETV1, SERPINB6, TOM1, KLF8, GABRG3, AARS1, RAPH1, SREBF2, LTBP4, RFFL, SOST, ATF4,
BLOC1S3, FGG, USO1, IL20RA, PAGE1, SQSTM1, KRTAP23-1, CLIC6, GHRH, CRB1, YIPF5, TRIB3, NRIP2, BRF2, FAM107B, BLVRB, SEC63, IFIT2, PAFAH2, TXNDC12, EGF, TDRD3, OMA1, STK17A, PRRC1,
ADIG, GOLGB1, ECH1, FRZB, CASP4, OR52A5, PLD4, MAP2, RIMS2, DHRS12, OPRM1, SLC46A3, GIMAP1, CD55, ALDH1A1, STX5, STEAP4, DYRK1A, HCP5, ZNF680, FADS6, MX1, LYNX1, ZC3H6, VMA22,
GPR6, IFIT3, CLCA2, CASC2, NSUN5, NFKBIB, NFE2L1, FZD6, TMEM92, ATRX, FILIP1L, PPCS, SAMD9, POU3F1, LAT2, C4BPB, USP54, CHRM1, RAMP3, DMTF1, GPR25, SUSD2, SLC2A11, PNCK, WWP2,
OSBPL2, DTX2, PRKN, IL5, HBP1, ALAS1, BTC, ZNF16, GRAMD1B, MTM1, PDGFC, NXPH1, YARS2, ZBTB20, CXCL10, YIPF1, PLD3, SLC16A8, MLNR, CTH, FUT5, TFEB, TNFSF10, PRSS16, FGL2,
MARF1, TYW1, IKZF1, OR51S1, GRAMD1C, RNF144B, F8, NQO2, FGD4, EPGN, FTO, SKAP1, PIK3CB, TMED10, MAL, TMEM106B, PLPP2, ISG15, DKKL1, USP18, IKZF3, PCDH1, GJB1, TCEA3, CALCA,
KCNA2, EFHC1, SMPD3, NEUROD2, ANGPTL6, NTNG1, NKX2-2, LHFPL2, CHRDL1, PARS2, TICAM2, RREB1, RGL1, PLPP5, OSBP, PRODH, SLC39A8, SLC67A2, WDR25, NXF4, MAGEA10, CLIP1, PIPOX, DPEP3, KLHL24,
ATP6V0D2, LHX9, AMY2A, HLA-F, RNF24, SMC1B, LRATD1, MORN1, CLK1, CD4, MON1B, ATP8A1, ERBB2, PARP14, FBXO7, AACS, MRGPRX1, POLR2K, GPD1, ENTPD3, SNX11, LONP2, MKX, MMP15, OAS3,
CRYAB, FHIT, TMC1, BTN3A2, MYH14, PDIA6, TMEM184B, CNBP, ATP1A1, RASAL1, SLC43A1, CNTNAP4, ZNF350, UBC, PLSCR1, SERINC2, ZNF623, SLC1A5, ELAPOR2, SEC23B, RANBP9, SGPL1, OR1J4, SEMA3D, BUD23,
IDUA, DUSP18, ZFAND2A, GBP2, CASP5, DSCR8, RSAD2, TLR5, SLC25A31, LRP5L, ADGRG3, GSTA1, CTNNA1, KDELR2, CYTL1, COX6A2, KCNG4, CLDN2, RAPGEF5, GPR179, PHGDH, SHMT2, PUM1, FXYD4, GUCA1A,
DTX3L, GDPD1, DCUN1D2, NMI, LIN7B, LETMD1, SLU7, HERPUD2, STK40, AKR1B10, KIF2B, PAM, NUDT12, ANKRA2, CRYBA2, SCN2A, COBL, FSIP2, GOLPH3L, TRIM68, DHDDS, DNAJC12, AMY1A, SNIP1, TLX2,
KIAA0319L, FOLR2, SOCS1, LGALS3, PDIK1L, EP300, ZSWIM3, GPR61, ZIC1, BSDC1, SPCS3, CCL5, SLC7A6OS, HERC5, HLA-J, CXCL11, CPEB4, EPM2A, NIPSNAP2, MADCAM1, CEMP1, TMEM65, ARFRP1, LY75, RNF141,
POPDC1, HTR2C, CNTNAP2, CSNK2A2, FBXO42, B4GALNT3, MYOM1, ZNF7, CREB5, PECAM1, GARS1, RBMXL2, SH3RF2, ATP1B4, CCL17, GIPR, PITX3, SPINK5, DEPDC5, PNPLA2, ARHGEF6, DEFB129, ZSCAN16, TBC1D20, SCEL,
DSCR4, RNF44, PEX11G, UBR2, NCF4, RTP4, NQO1, RYR1, TRIM21, BACH2, USP40, ENTPD6, JOSD1, OPRD1, IRX6, TLR2, HPN, EIF2AK2, PRTN3, ETV5, GDF3, TNFRSF21, MANSC1, DLGAP4, MED20,
PIGP, STYXL1, FGF22, KCNS1, HSD11B2, ERO1B, GPR20, GPR84, ISCU, CCL22, SCOC, APOF, AGA, CLECL1, ZNF707, HEY1, KLF4, PPP1R1A, PGRMC2, TPD52, LSG1, MMAA, HBQ1, TCF21, AZI2,
HS3ST2, GSTA5, COX4I2, ARSF, SFT2D1, PGK2, GFRA4, PHETA2, GLIPR1L2, OR4S1, KRCC1, PLEKHG4, SCARF1, B2M, DUSP26, POU2F3, IL22RA2, CDK5RAP3, TMEM165, BCL2L13, TENT4B, BMP5, SPACA3, ERCC5, SRL,
DEFB124, YY1, CES2, MXI1, AMY2B, MAT2B, RPS6KA2, ICA1, TTC14, ADPRH, PPIL6, SYVN1, RAG1, CTAG1B, ZNF143, SRP19, DAD1, MATN2, TMEM40, MAP7D2, OSBPL9, TRIM38, ACSM3, STK3, KCNA5,
OR6A2, CRYBB3, OTOP3, POLDIP3, ABCC2, LY6K, MAPK10, LGALS9, PYGB, APOL2, SCARB2, FBXL3, PCSK4, CBX7, PIGV, NIBAN1, CAPS2, ZNF138, TMEM45B, SLC30A2, PURB, FOXP2, KLK14, MPST, ADAMTS18,
CDH15, IGSF22, TAPBPL, SLC6A2, BIRC7, ABCG1, TMEM156, SLC49A4, RETREG1, CLEC14A, CLCC1, FEM1C, SSTR3, TTLL2, KCNJ12, SDCBP2, REEP6, TBL2, OGT, SLC25A45, SSBP2, EPB42, SLC44A5, ZNF213, ZNF449,
OR6B3, ODF1, KCTD15, VCX3B, GPR119, PPM1A, AKR1C3, CCDC70, STRA8, OR13J1, CBY2, PPP1R1C, WHR1, PKDREJ, CBY1, KRTAP8-1, ABLIM1, TRIOBP, GIPC3, NUCB2, CYP4B1, PDLIM3, RAX, TTC1, NANOS1,
USP41P, ZBTB32, GSTA3, ACSS2, ZNF333, PTER, QTMAN, FAM133B, PHB1, SERPING1, MBD5, CNOT8, FBXO39, OSGIN1, ILDR1, INSL6, GSTA2, CACNG5, SH3GL2, TNFSF12, ZBED3, UBE2B, MLXIPL, TEF, ITGB5,
ASCC2, FYTTD1, NR2C1, ZFAND2B, ZBTB7B, HBM, GABRG2, LTA, DPEP1, TMEM35A, DLK1, PIK3C2G, EXOC3L2, DGKQ, COL8A2, SLC10A7, HTATIP2, HECA, TNRC6B, RDH5, STXBP5L, MDFI, KCTD4, HCRT, ELN,
GZMB, ZNF148, EPHB3, GLYATL1, NHEJ1, SIGLEC12, DEFA4, STOX2, PNLIPRP3, PTK6, CSAG1, NR1D1, PPARGC1A, ADAMTSL3, SCARA5, CACNG8, AKR1C2, SLC38A2, CLDN12, FOXI1, ZFY, SLC3A2, CADM4, NKX2-3, PEX7,
TRARG1, ERRFI1, GRPEL2, GRHL2, LILRB5, MMP27, NOP53, CNKSR1, ETV7, JPH4, CEBPG, IL9, HYOU1, SOX21, ANAPC13, TMCC3, LGR6, NOS3, GSX1, RPN1, TULP4, PLSCR4, IFNAR1, GRIN2C, ZP3,
AKTIP, TLR7, TANK, HNF4A, CCDC88B, NHLRC1, AUTS2, BTBD9, NOVA2, CARS1, IFITM1, PLXNB3, IFNB1, B3GALNT1, B3GALT6, RASD1, UBE2L6, CSF2RB, S100P, SEC61G, SH3BP4, PLEKHF2, TM9SF3, KCNV1, MAGEA1,
LRRC31, NUMB, HAPLN2, TMEM143, HSD17B2, ARL4D, DNAH5, TEX13B, REC8, TFF2, SPINT2, HPX, FBXL14, CPEB3, KCNK18, IL36R, CHRNA10, CD80, PRLH, SSR4, CDK6, KLC4, ANKMY1, SLC7A1, ISL2,
CYP2J2, NEBL, KLHDC7B, CYP4X1, XRCC4, PTGER2, SLA2, FGF8, IGLV8-61, GALNT3, ACVR2A, CASP1, P2RY1, GPR62, CALB2, PSME1, FOLR1, CYP2R1, YWHAH, GAB2, PDE2A, LYPD4, TPD52L1, MARCHF7, GCNA,
KCNB1, FBXL22, ADGRD2, PPM1M, OTC, MIB2, GRP, PRR18, GPR32, KRT16, P2RX7, LTF, MPHOSPH6, CDX1, MEGF8, SLC35F5, ZNF624, ULK1, TFAP2B, GPR158, PSEN1, PHF1, LMO2, GK5, GNPNAT1,
IGHA2, RAI2, PRKAA2, ZC3H7A, TPSD1, DERL1, ZNF570, SIGLEC9, TXNIP, FSCN2, KCNJ14, LGR4, C8G, TMEM185B, PSMB10, TRIM63, MAL2, GDF5, BHMT, COG8, ST6GAL1, APCDD1L, KCTD18, KCNQ1, TEX9,
NCBP2L, GPNMB, MTHFR, VSTM2A, HS3ST4, RIOX2, ASPH, GZMH, CHRNA2, SLC5A1, RNF152, GDF15, PTCHD1, MS4A10, CAB39, TMEM175, HEXA, SOD3, PTGER3, ERGIC1, TTYH3, IDH1, SALL3, SYMPK, PGM3,
DHRS1, SLC22A12, HTATSF1, MEF2C, ACTRT1, COLEC11, OPHN1, SLC44A3, HGD, WDR88, PRDM2, BRD7, TMEM140, LRRC25, LNX1, ZNF517, TSPAN31, LZIC, STK16, TTC17, YIPF3, BLNK, TMEM59L, PSKH1, ATP2C2,
NRBP2, TRIM2, OR8U3, ACVRL1, ACYP2, UBQLN2, IFNA5, SYCN, ZMYND11, CAMP, MAGEA12, CEACAM6, IGLV10-54, HSD17B4, OR2A14, COL9A3, ANKRD46, PLSCR2, GDF5-AS1, CEACAM1, RPS19BP1, SPRED2, FPGT, FGF20, PRSS36,
TRIM67, UPP2, ZMAT5, SCN2B, ART3, TMEM182, CACNG7, GAS2, SF3A1, GOLGA3, MRPS10, ISLR2, CSNK1A1, ADD3, MAN2B2, TBC1D15, TRIP11, UBL3, OLIG1, SLC25A36, SSPN, LYG1, MAGEB6, IRF2BP2, CPEB2,
TMEM132E, CD3G, APOL3, ARG1, LFNG, PDYN, MMP20, FNDC3B, SERPINA4, GNE, CBLB, NOX3, ACSL3, DRG1, MSX2, GPR135, DNASE2B, GOSR1, ZNF610, ZRANB2, SAMD12, RERE, AMN, RHBDD2, PNLIPRP2,
NYX, ATF6, ADGRF3, KRT81, IGF2R, RNF13, CAMTA1, DST, SPRYD3, PRICKLE1, TBC1D10A, APOA5, SDF2, BDH1, PAWR, CSMD1, PHKG1, CA4, SSR3, CAPZA3, PGK1, TRIML1, SPTBN4, ACRBP, HINT3,
PSG2, OR8K1, SLC22A1, RPN2, CCDC126, COPZ2, GRID1, LY6E, CHST13, IHO1, RASIP1, TMC8, GRIK1, ZNF224, PLPP3, ACP4, AZGP1, ARHGAP26, POLM, RANBP10, PTPRF, SLC13A5, TRPV4, VPS36, INHBE,
PNRC1, ZNF541, GCC2, SOX8, ZNF140, CTSF, ZNF568, CALML5, CSNK1A1L, ACY1, PIGK, PRR15, PEX5L, PSTPIP1, NCDN, PRKCG, SRPRA, CLDN5, NGFR, RASL12, KCNK7, GCA, SASH1, TCF20, CFLAR,
LNX2, PRG3, ATP13A4, SLC35A3, AKR1C1, ABCA12, GP5, ZNF596, RTL6, RBKS, ADGRL2, TNFAIP8, SUPT5H, GAB1, GGT6, KRT83, ELMO3, MPP7, CASP8, JPH3, IGLV3-12, CD6, ZSCAN18, THAP9, ZNF575,
TEP1, TMCC1, LRATD2, DMRT2, PTPRK, KIAA1217, ACADM, GPR65, CXCR3, LRRC32, DCST1, KLB, CRY2, RXFP2, OR4K17, TACC2, PROZ, GTPBP10, FBXO3, IZUMO1, TMEM60, PPM1K, NIBAN3, HSPA5, GGA1,
ZNF597, MARCHF3, BMP7, SETD3, PLA1A, LIMK1, SCPEP1, ZNF572, SLC4A9, SOX30, EBI3, CACNA2D3, FBXO8, JMJD1C, ABCC3, FAF1, RBM43, PNLIPRP1, PLAC8L1, TMSB4Y, HMGCL, PLEKHN1, NTSR2, SHANK1, ALDH1L1,
WNT6, ANKS1A, CCNL2, TIAM1, SEMA3E, CD82, GIN1, TP53RK, ZCWPW1, SLC2A2, ACTRT2, UFM1, SEC14L5, GAP43, OSBPL7, CCDC191, AKAP4, DAAM1, CCDC102A, NR4A2, LDHAL6A, SEMA3G, TBL1XR1, SOX4, TFDP2,
TRIM34, PKP2, STK17B, HOXA10, OGFOD1, PSAT1, CLIP2, MC3R, CNN1, FGF9, SEC24D, SFRP5, LMBRD1, CACNB3, POR, PDIA3, PARVG, SELENOP, CAPN12, COG5, VWC2, SERPINA10, HSPA9, TST, NDRG4,
ALDH3B2, TDRD5, SV2B, ARVCF, ATP11B, TMEM132D, NUDT16, SEMA4A, SLC22A2, SYNGR1, VPS35, OR52E5, PDIA2, CREG1, SSTR5, SPRY3, RNF14, NPFFR1, BLVRA, ATXN3, CSAD, PEPD, ZBTB12, ZC3H7B, BCL10,
COL23A1, KRTAP10-8, NPR1, DLL1, BST2, ODF2L, ACTR6, PCF11, GRB10, JAK1, TRBV5-1, GHRL, HSPB2, TIPE2, PRKAG1, APOC2, DSC1, UTS2R, HSPB8, ZNF773, REG3A, CTNND1, VPREB3, CCL28, FCN2,
KLK2, NPHP3, NXF3, MYO5B, SERINC5, JRKL, PERP, TBC1D16, POU3F3, RCHY1, RNF146, KDELR1, EPB41L4A, PXDNL, RAB24, OGA, RFPL4A, HSD3B2, ELAPOR1, MAML3, PCBD1, RNF130, CDH1, RPH3A, FLVCR2,
NR1I2, PSPH, CDADC1, SYCP2, BCKDHA, LIG3, SYT17, TMED4, ZNF704, ZNF461, SHB, ARFGEF3, PUS7L, SNAP29, GCNT2, RIPK1, SFT2D3

Low expression (1492):
PRKDC, SUMF2, MCM4, ASPM, KIF20A, HELLS, PBK, CCNA2, BUB1, SORD, UBE2V2, H3C14, KIF23, KPNA2, ESPL1, CLN6, ERCC6L, BUB1B, CENPA, CCNF, HNRNPA1, KIF14, PRC1, ARHGAP11A, CIT,
UTP18, ATP6V1H, RACGAP1, AQR, KIF11, TYMS, GINS1, SEC23A, PSMD9, CHAC2, BAG5, KIFBP, KNL1, H4C1, RBM10, BIRC5, NUF2, AP2B1, CDCA8, RAP1GDS1, DUT, THOP1, LMNB2, SGO1, MED14,
UBE2S, ITGB1BP1, AP1S1, H1-2, ZWILCH, HDGF, H2AC8, RNF34, WDR54, GPAT4, GNAI2, MCUB, GAS2L3, TNFAIP6, DNMT1, NME1, CEP55, TRIM32, UBE2T, BLM, JPT1, SPC24, PPP1R9B, H2AC21, RTTN,
CENPF, CENPE, MKI67, MDH1B, ELP1, MTFMT, CCNB2, TEX261, SCG5, MSH6, FANCI, ENDOG, DARS2, SUV39H1, KIF4B, NUSAP1, MRPL15, H2BC6, CCT3, RRS1, CDCA3, ATRIP, ZNF169, ACLY, PCLAF,
SGO2, OR2L3, RNASEH2A, AP1M1, CCNB1, PLK1, AURKB, CENPI, FBXL13, NEK2, IPO9, ELAVL1, DOT1L, TP53I3, TPX2, CHCHD4, LACTB, RBM14, CKS2, KIF15, POP7, CCT7, INTS9, SNRPA, KRI1,
SYAP1, CNP, TACC3, XPR1, BCKDK, TAAR8, VDAC3, ORAI1, OR56B4, FOXM1, TROAP, CIP2A, PRR11, CARM1, TAS2R16, CENPO, ZWINT, SNRPF, COPS6, TGS1, NUP155, CLPP, NCAPD2, ASF1B, OIP5,
COPS3, SMARCD1, POLA2, UBE2C, BTG4, MPI, FANCG, TTK, CCDC138, TRPC4AP, XPO7, VPS18, DEFB121, HACL2, HUWE1, H2AX, GMNN, ELOC, ACAT2, DEPDC1B, HASPIN, IFT56, CTNNAL1, H2BC13, PARP1,
TRIP13, FUS, CDK2, CAD, OR4A47, OR13H1, TRRAP, INVS, CENPP, MBD3, LEO1, MLLT11, FEZ2, YWHAQ, SPAG5, RRM1, CSTF2, HPS5, RPIA, UBP1, LYPLA1, TAF5, OR2T12, BOLA3, TIPIN,
TATDN2, SNRPB, NCAPH2, NDE1, SFXN1, CNIH4, ELOF1, PRAMEF17, CDK4, TUBG1, THOC6, SLC68A1, FUT8, NCLN, NUP205, WASF1, PLK4, BRPF1, COMMD4, ESCO2, EML3, SMAD3, TBCB, KIF18A, OLFML1,
CPSF4, NCAPH, UGCG, SLC30A4, CENPL, EXOSC2, SRGAP2, GTF2E2, SKP2, E2F7, DYRK4, DFFB, MTMR9, BPNT2, TSLIG3B, CAMKK2, VPS33B, FANCD2, ZDHHC12, PPM1G, POU4F3, SMC1A, TYK2, ARMC1, HTRA2,
PPP1CC, ARHGDIA, AURKA, DYRK2, SACK1D, SLC39A14, FBXW2, CEP78, PRPS1, RRM2, LARP7, COPS5, FGF7P2, CLSPN, GRAMD1A, PLOD3, TK1, PIM2, ALDOA, ANLN, METTL2B, PSPN, CCT4, MSTN, OR5T3,
MELK, UHRF1, HTN1, CDCA4, H2BC12L, CKAP2L, TUBGCP4, ULK3, AP4E1, ST3GAL4, TUBG2, PIN1, MAZ, PLCXD1, GINS4, TERF1, AAK1, PFN3, KIF3C, SS18L2, ATP5F1D, CHCHD3, H1-4, SLC35B4, SLC25A22,
CSK, NUBP1, CLTA, PFN1, TUBA1B, IQGAP3, IAH1, MRPL33, TRAF2, LEPROTL1, CSPP1, NCAPG2, ITPK1, CALCRL, SLC25A19, CLPB, ALKBH4, KYAT1, FANCB, SLC25A11, BBS7, PGAM1, PDCD7, SKIC8, MED26,
IQCJ, ACIN1, POT1, RAI14, OR6P1, COQ2, TCP11L1, CENPH, ELK1, KRTAP20-1, CCT2, MRPL4, ARMC9, RTF1, SLC27A4, H2AC20, NUP107, GNPDA1, MCM7, MYOCD, MC5R, HSPA14, CPSF3, ANKRD28, TTC31,
OR5L2, SGTA, NCAPG, DHX57, OR4C13, UBE2Z, NUP188, DHX8, PA2G4, CKAP5, RMI1, BMP3, TRERF1, NUP85, MTHFD1, PFAS, NUP98, USP9Y, UBAP2, LAMB1, ZC3HC1, CDC20, PGAM4, NCBP1, VKORC1,
CDC25A, XPO1, OMD, POLB, STX2, KIF2C, CLPX, UBE3A, PFKM, CTNS, LUZP4, PKMYT1, TMEM70, LRRC15, GTF3C2, GPR85, SCCPDH, COPS2, HCCS, HERC2, BCAT2, ARPC1A, HESX1, GLA, SLC35D2,
HACL1, TLNRD1, MIER2, RAD51, SUV39H2, ALDH1B1, MCM10, TRAPPC1, CHIC1, SMYD3, FBXL12, H2AC13, FH, TMEM38B, FANCL, USP26, TMEM120B, AP3M2, PRAF2, TBCD, OR5H14, ATP2B4, GTF3C1, IKBKB, NRM,
PRDX6, GTF3C5, DEPDC1, USP13, CEP72, CDKN3, H2AC14, MSGN1, POLD2, MCM6, BTBD1, CCDC77, MRPS34, KRTAP19-2, LRPPRC, ZNF609, ZNF511, CEP152, UBE2N, ICA1L, CP, OR5M9, CDK5, HMOX2, IPMK,
ZNF282, IGLV3-27, DNAJC9, CDC123, SMC2, SAT2, RAB5C, ELOVL6, TLN1, UBL5, PIMREG, GEMIN4, RNF151, CHERP, ATP5MF, TKT, LSM1, PRPF31, H2AC1, VRK1, CIDEB, SPATA20, RPL7, OAZ2, PDSS1,
BTBD2, AFG2B, ANKRD20A4P, FIBP, PDE6C, POLR3A, PTBP1, DPP9, H2BC26, PTTG1, CDCA2, STATH, HCFC2, HADHB, ACAT1, ZNF37A, SAMD7, TIMM22, ZNF367, CHAF1A, CNOT10, EHD4, CORO1A, GLCE, LAS1L,
CNOT7, BRIP1, EZH2, TUBA1C, UBE2R2, SNF8, PLA2G5, PLP2, PHC1, NFU1, CLASP2, HYLS1, KHSRP, SNRPD1, CTSB, CCL21, INTS3, MAPKBP1, COPS7B, UBAP2L, EXOSC7, SCARB1, GNL3L, CHAF1B, PSMC3IP,
SSNA1, FLVCR1, HELZ, CCDC25, UBE2NL, KTI12, CHMP4A, MCM2, OXNAD1, BRWD3, YJU2, MTMR14, PPP4C, MPHOSPH9, SEC22C, POLQ, SNRPB2, CCL18, DNAJB1, SNTG1, TOP3A, SNAPC2, MSH2, ARRB2, WRN,
SMARCA4, ATP6V1F, PSMA4, POLR2E, SLC41A1, JMJD6, NME2P1, CHCHD1, TOMM40, GIPC1, MYCT1, SUPT16H, INCENP, NAP1L1, NARF, GBP5, HADHA, GDAP1, NPM3, POFUT4, PRKY, DNAJC17, TAFA1, MAP3K3, TIMM13,
ABHD2, NDC80, WDR62, CAND1, UBAC1, IMMT, DAZAP1, GET3, RFXANK, OR8B3, SPC25, UCK2, FLNB, SENP1, MRPL39, ADAMTS6, IGLV11-55, CCDC34, LIN9, ZNF695, LRFN3, TMCO2, DDX3X, GGH, TPR,
DBF4B, CST1, DNM2, CEBPZ, USP39, LTA4H, S100A12, MRPL58, NRAS, OR7A5, MRPS27, TPI1, CS, RGS10, IGLV5-45, RAD18, ACACB, RAVER1, FSD1L, IFT38, ABCF2, MAD2L1, EFTUD2, GTSE1, SPINK9,
TMEM161A, TAS2R10, VPS37A, RPS20, CD84, MRPL17, SAAL1, TEX10, PSMB3, CSNK1G1, QTRT1, MYBL1, ADCK2, RANBP3L, BRD9, VCF2, POP1, RHBDF2, ING3, FKBP15, NOLC1, ACBD6, CCNE1, CDCA5, GLMN,
FAM120A, HEATR5B, NDUFS6, MIB1, PIGA, TSEN2, EXOSC9, HSDL2, MFHAS1, RUSC2, MRPS25, RBM28, RAB8A, DTL, POFUT3, ADNP2, PIP5K1A, NCAPD3, SLC12A9, SERF1A, SLC25A15, CXCL13, UBE3C, HNRNPC, CIB1,
ZDHHC18, MYO5A, UNC45A, MIGA2, ZSCAN21, AGPAT5, CORO7, SLC25A5, MRPL46, AAAS, PLXNC1, CALML4, VHL, HMGB2, RBBP7, UNC119, RNF8, MRPL12, SUPT7L, STIL, H2BC14, PLCG1, BCL2L12, MS4A2, TMEM115,
MEPCE, ABCC1, RB1CC1, CD320, RRP15, RPUSD2, CYP2U1, SET, IGSF6, SMC4, OR5P2, NAP1L4, SMR3A, OR6C3, TCEAL6, SCO2, LSM12, SBF1, PNPLA6, MAP2K1, MYL6, HK2, PRPF3, ATP5MC1, POLR1A,
LCMT2, ANKRD40, UBE2W, CCIN, SH3BP5, ARMC6, MS4A6E, TCEAL2, EPN2, FAABTP, KIFC1, PLD2, ATP6V0A1, UBE2I, POMT1, IMPDH1, BUB3, MFAP1, CDC7, FXR2, DUSP7, SERPINB4, NDUFB11, LRRC57, STIM2,
SVOPL, GTF2H2, ARPC1B, DDX54, SFXN5, PMPCA, CALM1, SNX12, GAPVD1, SNRPA1, PCYT2, IREB2, CDC25B, UBE2D1, AMIGO2, SIN3A, THAP1, POGLUT2, NT5DC3, SH3GL1, SNRPE, SPINK1, CYP3A43, TOR1B, REL,
CIAO2A, LMNB1, SLC36A1, WDR76, CFL2, CSN3, RBL1, KCTD2, LSAMP, CCDC68, OR6F1, CSN2, POLR3D, MRPL16, ZNF317, DHX9, ATP5F1A, HELB, CRYGC, RTP2, GPR34, ATXN2, SLC39A10, SLC25A25, PTCD3,
HTR7, RANBP3, H2BC11, PSMD12, PDC, PPM1D, FBXO5, TPM3, FOXR2, ZNF444, EDC3, PDCD11, CENPQ, CEP135, PTMS, RINT1, TRIM52, TAF5L, R3HDM1, DYNC1LI1, PRKCD, EXOSC3, PMP22, OR4C6, RDH10,
MRM3, PDPN, ECHS1, CISD1, RFX5, PHF19, ARID3A, BCL7C, SLC35D1, PAXIP1, GINS2, DPH3, GPR63, CDT1, TAS2R42, MEMO1, AP2A1, DLD, MMS19, RAF1, PTDSS2, CSE1L, KIAA0753, CLCN5, MEIS2,
PRDX3, PIP4K2B, CWF19L1, SLC25A44, RPS15, BUD31, MAGEE1, CHEK1, WASHC2A, ECD, HPS6, NOM1, H4C7, MND1, RBM44, DCPS, TM4SF4, POLR3G, DUSP11, TAF6, RPP30, OR2F2, FUNDC1, BAG4, GTPBP6,
LHFPL1, NSMAF, DHX30, KNTC1, ABHD3, RAD51AP1, CHST9, FNDC7, SLC29A1, TRIP6, CDC26, NDUFA13, HDAC8, H2BC5, TXNL4A, BCAP29, FBL, SPA17, DNAL1, EIF6, FCHSD2, POU2F1, OR56B1, ZNHIT1, ACADSB,
ITGB1BP2, CDC6, TMPO, DENND1A, BRI3BP, PHLDB1, NSL1, ZKSCAN2, TARBP2, VPS13A, NKRF, SLC20A1, OR11G2, TRAM1, C1QBP, THOC1, APOA4, KIF22, SEMA4F, HFE, LRRC2, HSD17B13, PPRC1, SAP30BP, EXO1,
PCGF1, INTS2, HMG20A, PRIM2, PCM1, HAVCR1, RAD54L, DEFB105A, APAF1, MRPL21, CTDSPL2, TPST1, ILF3, PNPT1, ADPGK, SLC25A6, FAM32A, PIAS4, ATP5ME, PHF8, RFC5, DCK, ZRANB3, VAV2, RAB8B,
CUL4B, RBSN, TP53BP1, CYLC1, KCNIP4, SULT1B1, CCT5, FANCA, USP29, USP32, PGS1, ATP13A1, GAPDH, PKIG, ACOXL, MORN3, PI15, REXO4, NDUFV1, SAMD8, HOOK3, ECM1, AARSD1, OR1S1, ANGPTL3,
GCNT1, EBP, TFAM, IL4, RPS2, HNRNPR, XRCC2, NCKIPSD, PPP1R12C, R3HCC1, TXNDC17, DCAF1, MRPS2, EIF5A, PPP1R12A, SLC17A3, SBNO2, TUFM, POLR2D, DLX5, ZNF236, TWSG1, ROBO1, STOML2, GEMIN6,
SCAP, STX10, HMGB3, AGK, CASP7, TLR10, NPC1, DNAJA1, FBXL19, KIAA0586, BIN3, IL27RA, CCDC137, DONSON, LACTB2, CEP295, ABI2, EIF4A3, NOL11, MED24, CA1, CCL11, GK, CXCL6, FN1,
CPT1B, TRAP1, FBXW5, HSBP1, DECR2, CHM, PWP2, NOCT, NDUFS7, RPS4X, KPNA5, NTHL1, MRPL23, DPM2, CYP2C19, DEFT1P, PUS7, FTSJ3, EDC4, OR6C2, TBC1D2, PAPOLG, GTF2F1, RPS17, DDX50,
FXN, ASB18, LAGE3, BTBD3, PRPF4, SLC61A1, NNT, COX5A, NR2F6, RBMX, UTP20, OR3A2, YEATS4, CLDN20, LRFN4, FCRL2, ZNF496, RCC1, UBA52, ATRNL1, BMS1, CBL, OR5W2, PPP1CA, GIT2,
GCN1, PTCD1, TMEM106C, SPR, COL12A1, OR5M3, SMC5, PPCDC, CCDC18, IRAK1BP1, RGS22, NENF, SDCBP, CASP2, ZNF483, C9, ATXN2L, RNF113A, TIMM23, OR2AJ1, RAD54L2, TMPRSS11F, ALDH9A1, HARS1, ITSN2,
LSM4, PABPC5, CCT8, NEDD8, POLE2, DIS3L, CASP6, PAQR3, STAU2, RPL39, OR13C2, TIMM17B, TEAD4, ARFGEF1, NDUFA7, TSFM, CIDEC, CYCSP52, ACTR1A, NONO, COLQ, H2AC25, ZNF438, CCR10, TRIM35,
SLC25A39, DNAJC7, ATM, SURF6, KLF16, PMCHL2, CRTC3, HSD17B10, WASHC2C, PACRG, MED12L, TRAIP, KATNAL1, H2BC18, PPP2R1B, CCDC127, STK10, SPAG9, AP1S2, PARG, ELF4, ASB1, CCL26, MED11, DEGS1,
EIF2AK4, WDR43, POLR3K, OR2L8, CCL2, PCNA, SOCS5, CD226, EPHA4, EIF3J, PARP16, TGIF2, FAM81A, CSN1S1, POLE, RHOG, PSME3, ATP5F1B, TRIM64, KIF2A, C4BPA, INA, RAB35, EIF5A2, PLEKHJ1,
SEC11A, EPHA5, NMS, SS18, CCNB3, TMEM183A, RNASEH2C, PRPS2, DDX4, GRIN3A, NME5, SLC71A3P, PDCD2L, CD69, USP9X, ODF2, ZBTB25, MCM8, HIP1, FOXN2, NVL, SNRPG, SRM, UPF3B, CPOX,
OR10J3, OR9G1, DRAP1, QSOX2, CPA3, TCHP, PDHB, STK11, SLC71A2, VGLL4, MAP3K12, RPLP1, PIN4, MC2R, RNF111, SMC6, RHOBTB2, BICD2, PDZD11, RFWD3, NKTR, LPGAT1, RRP1B, SENP3, EXTL3,
TFAP4, ITGB3, EIF4E, OR5H2, TBC1D10B, PITPNM2, CARTPT, CA12, CSTF1, SLC25A23, TPCN2, SIX6, XPC, MAP2K2, PSMC2, ZNF592, NPHP1, ADCY3, NSF, OR10G8, MRPS7, TAOK2, GABRA1, NDUFA1, TBC1D3B,
SIAE, DDX1, GRK5, FIS1, FNTA, OSGEPL1, PDE3A, TRIM24, NANOG, VNN3P, EIF4A1, TSC1, NUP37, ABCC5, POLE4, CKAP2, PAQR7, PEX12, PTGES2, VSIG1, EPHA6, SHC4, ZNF395, XPO6, DNAJC18,
IL12B, EEF1B2, DSPP, POLR1G, FANCM, RNPS1, SNX5, TOR1AIP2, TSSK4, UQCRC1, DTWD1, BIRC6, PAK2, IGF1R, CENPN, PTMA, EMCN, NFATC2IP, DOCK1, AHCTF1, ABI3BP, OR8H2, TLK2, GTPBP3, SUMO2,
SLC4A2, ABCB10, PPIL1, ENTR1, TNKS, GNA13, DDI1, ARF5, DCLRE1C, BAP1, FEM1A, SLC25A38, WDR82P1, CDC25C, QPCT, CEP76, NUP35, MYCNOS, INPP5E, HSPA12B, TIMELESS, CRTAP, PC, FYB1, HTR2B,
IL7R, GLRA1, TUBB2A, PRMT5, KCTD3, OR52N5, TGIF2LY, HNRNPL, ATAD5, UPRT, BAK1, DEFB130A, NEK1, PRKACA, SEPTIN9, DAZ2, ASMTL, STON1, IKBKE, NUP214, CEP170, NIPA2, NKX3-1, ANKRD31, ARID3B,
TRIM55, GPR176, GOLM2, NDUFB6, ZKSCAN5, PSIP1, DUSP19, DNALI1, SYPL2, BTBD8, DDHD2, TPRKB, DOCK10, ELAC2, NDUFB2, TTPA, TRIM37, BCHE, TTL, KBTBD3, DEPDC7, GNAT3, ANKRD13D, MAMDC2, ZNF584,
UTP3, CEP192, DDX3Y, EPS15L1, TBK1, ZNF789, SCNN1G, RNF122, TCF19, ABO, PSMC5, KRT12, LXN, KMT5A, ZNF121, SMARCA5, CCL7, SULT1C4, CD180, DCLRE1B, SNAPC4, DPY19L2P2, FCER1A, RANBP1, AQP10,
PCOLCE, FARSA, SLC25A16, OLFML2B, SPAG11A, RNF20, WBP4, AVPI1, FBXO10, EIPR1, GLDC, ARHGAP17, AP2M1, GALM, MRPS26, ACTG2, ACVR2B, IPO8, PLEKHG2, SPRR2B, FGA, LHFPL6, PSMB6, MRGPRX3, RHO,
RANBP6, OCRL, NASP, PDAP1, ZC3H10, SMG6, NAV1, OTUD7B, PSMD3, GSG1, HSD17B11, EFCAB5, NEDD4L, TBC1D3, HNRNPU, ADAM30, LSS, GOLGA7, QRICH1, HMGB1, CCDC80, LGALS2, CHTF18, ANKRD30A, TCEAL4,
TRNT1, BCL2A1, VPS25, THOC2, F9, TUBB1, PLAC8, FAM3C, LRRC58, PSMD1, BRF1, RAD23B, POLRMT, P4HA1, HNF4G, SCLY, NUDT1, ELP3, CHMP6, GTF3C4, MINK1, ALG9, ZDBF2, AFM, PIGU,
POSTN, TAF3, MPPED2, CFAP251, KRTAP10-2, CDKN2C, DOLPP1, S100A3, NAT14, CDH7, DEFB110, ANKRD13B, OR2T34, SNAI2, AKT3, ZNF488, SOX2
